Phenotype: muscle cell of abdominal 5 ventral acute muscle 1
Species: Drosophila melanogaster
Database: FlyBase phenotype annotations (phenotypic class, or the anatomical structure affected)
Description: Any muscle cell (FBbt:00005074) that is part of some abdominal 5 ventral acute muscle 1 (FBbt:00058634).
Identifier: FBbt:00000824
Synonyms: A5 VA1 cell
Parent terms: is a muscle cell of A1-7 ventral acute muscle 1; is a abdominal 5 ventral acute muscle cell; part of abdominal 5 ventral acute muscle 1

Genes whose perturbation gives this phenotype (1):
- Dr (Drop): Dr<Δ68> PMID:9486795
